# PMC4387713-supp Gad.255984.114 Table S5.xlsx-S5D-Up H3K4me3 NANOG KD-Unnamed 12

Organism: Homo sapiens
Source: Enrichr library Rummagene signatures
Set type: gene sets mined from supplementary tables of open-access papers
Resource: https://rummagene.com/

Labelled up (1128):
AASDH, ABCC2, ABCC6, ABHD17B, ABL2, ACACA, ACKR3, ACTG1, ACTL7B, ACTR2, ACVR1, ADAM7, ADAMTS12, ADAMTS4, ADCYAP1, ADGRB3, ADGRD1, ADGRG1, ADGRL1, ADGRL2, ADGRL4, ADPRHL1, ADRB3, AFF1, AFF3,
AGAP3, AGPAT4, AGTPBP1, AGTR2, AHDC1, AHNAK, AIFM1, AIPL1, AJM1, AKAP13, AKAP7, AKTIP, ALG10, ALG10B, ALPG, ALPI, ALPK2, ALPP, ALX4, AMER1, ANGPT2, ANK1, ANK2, ANKRD1, ANKRD17,
ANKRD28, ANO4, ANXA1, ANXA2, ANXA2P2, AP2S1, AP3M2, APLNR, APOBEC1, ARHGAP18, ARHGAP24, ARHGAP28, ARHGAP40, ARHGEF10L, ARHGEF2, ARID4A, ARID5B, ARIH1, ARL13B, ARL4C, ARSA, ARSJ, ARX, ASPNAT, ASPSCR1,
ASXL1, ATF7, ATF7IP, ATG9B, ATOH8, ATOSA, ATP11B, ATP1A2, ATP2B2, ATRX, ATXN1, AUTS2, B3GNT8, BACH2, BAG2, BANP, BATF, BCHE, BCL2L1, BCL2L13, BCL9, BCOR, BEND2, BHLHE40, BMF,
BMP2, BMP5, BMP7, BMPER, BMPR2, BOC, BSG, BTF3, BTG3, C1QTNF7, CABP1, CACNA1I, CACNA2D2, CADM4, CALCA, CALCRL, CALHM2, CAMK1G, CAND1, CARNMT1, CASP8, CASZ1, CATIP, CATSPERZ, CBS,
CC2D2A, CCDC177, CCDC80, CCDC91, CCM2L, CCSER2, CD180, CD248, CD44, CDC14B, CDC14C, CDC42EP3, CDC50A, CDCA2, CDH10, CDH6, CDH9, CDIN1, CDK14, CDK5R2, CDK7, CDKN1A, CDKN2AIP, CDON, CDX2,
CELSR1, CEMIP2, CENPL, CENPN, CENPW, CEP95, CES3, CFL2, CHD7, CHD9, CHN1, CHRNA3, CHST7, CIDEA, CILK1, CLASP2, CLCN5, CLEC11A, CLEC3A, CLTC, CLU, CMKLR1, CNMD, CNNM4, CNOT12,
CNTNAP3, CNTNAP3B, CNTNAP3C, CNTNAP4, CNTRL, COBL, COL14A1, COL1A2, COL26A1, COL2A1, COL3A1, COL4A1, COL4A6, COL5A2, COPS7A, COX18, CPA5, CPE, CPED1, CPLX1, CPLX2, CPT1C, CPVL, CRABP1, CRACR2A,
CRB2, CREM, CRIP1, CRIP2, CRK, CRLF1, CSRNP3, CSTF2, CSTF2T, CTAGE1, CTAGE15, CTAGE4, CTAGE6, CTAGE8, CTAGE9, CTNND1, CTTNBP2NL, CUL4B, CWF19L2, CX3CL1, CXCL5, CXCL6, CYSTM1, CYTH1, DAAM2,
DAB2IP, DACH1, DARS1, DBX1, DDX18, DEFB116, DEFB130A, DEFB130B, DEGS2, DENND2B, DENND5B, DEPP1, DGKE, DGLUCY, DHH, DHRS2, DISP1, DLEU7, DLGAP4, DLK1, DLX2, DLX3, DLX4, DMD, DMXL2,
DNAAF3, DNAH9, DNAJB4, DNAJC1, DNAJC12, DNAJC15, DNALI1, DR1, DRAXIN, DRC7, DRD3, DRP2, DST, DUOXA2, DUSP14, DUSP22, DYRK3, DYSF, E2F7, EBF1, EBF2, ECE1, ECH1, EDN1, EDNRA,
EEF1A1, EEF1A1P5, EEIG1, EFNB1, ELAVL2, EML4, EMP1, EN2, ENG, ENPP2, ENPP7, ENTPD1, ENTREP2, EPB41L1, EPHB3, ERCC6L, ERCC6L2, ETS1, EVX1, EVX2, F10, F13A1, F2RL1, FABP7, FADS3,
FAM107A, FAM110D, FAM133A, FAM133B, FAM13A, FAM13B, FAM171A1, FAM171B, FAM47E, FAM47E-STBD1, FANCC, FANK1, FASTKD1, FAT1, FAT2, FAXDC2, FBP2, FBRSL1, FBXL5, FBXO33, FER, FGD4, FGF12, FGF18, FGF6,
FGFR1, FIGN, FIGNL2, FILIP1L, FKBP5, FLRT3, FLT4, FMO4, FMR1, FNIP1, FOXB1, FOXC2, FOXD1, FOXD2, FOXI3, FOXK1, FOXN4, FOXP1, FOXP2, FRAT1, FREY1, FRMD3, FRMPD3, FSTL5, FTL,
FYN, FZD2, GADD45A, GALNT17, GALNT9, GASK1B, GBX2, GDF11, GEMIN2, GFRA2, GGA2, GGNBP2, GHDC, GHITM, GIGYF2, GLIS1, GLMN, GLRA1, GLUD1, GLUD2, GNAS, GNG11, GNG4, GNG7, GNG8,
GOLGA2, GOLM1, GPBP1, GPER1, GPR12, GPR20, GPT, GPT2, GRAP, GRAPL, GRB10, GREB1L, GRHL3, GRIPAP1, GSAP, GSE1, GSN, GSTA1, GSTA2, GSTA3, GSTA5, GSX1, GULP1, GZMB, GZMH,
HAAO, HAPSTR1, HAT1, HAUS7, HCN2, HCN4, HCRTR2, HDAC4, HELZ, HERC1, HERC4, HES1, HESX1, HEY1, HHIPL2, HIBADH, HIF1AN, HINT1, HIVEP2, HLA-DMA, HLA-DMB, HMGB3, HMOX2, HMX1, HNMT,
HNRNPR, HOXA11, HOXA2, HOXB13, HOXB2, HOXB3, HOXB4, HOXB7, HOXB8, HOXB9, HOXC4, HOXC5, HOXC6, HOXC8, HOXC9, HOXD3, HOXD8, HOXD9, HP1BP3, HPDL, HS3ST4, HSD17B11, HTATSF1, HTR1A, HTR1B,
HUNK, ICE2, ID1, ID4, IFRD1, IGF2, IGLL1, IGLL5, IGSF9B, IKZF2, IKZF4, ILDR2, ILRUN, INHBA, INO80C, INPP4B, INSC, INSRR, INSYN2B, IP6K3, IPCEF1, IPO7, IQSEC2, IQSEC3, IRF2,
IRF2BP2, IRS1, IRX2, ISG15, ITGA7, ITGA8, ITGB1, JAG1, JAKMIP3, JPH2, JPH4, KANK1, KANSL1L, KATNIP, KBTBD3, KBTBD8, KCMF1, KCNA6, KCNC3, KCNE1, KCNH2, KCNK10, KCNN3, KCNQ3, KCTD1,
KCTD16, KDM6A, KDM6B, KEL, KLF11, KLHDC7A, KLHL4, KLHL5, L1CAM, LAMP5, LASP1, LCLAT1, LCTL, LDHD, LDLRAD4, LEF1, LFNG, LGALS1, LHFPL6, LHX1, LHX2, LHX5, LIME1, LIMK2, LIN28A,
LINGO1, LINGO2, LIPH, LIX1, LMOD2, LMOD3, LMX1B, LONRF3, LPAR4, LPAR6, LPCAT3, LRIF1, LRRC4, LRRC42, LRRC63, LRRC75A, LRRN3, LRTOMT, LUC7L, LUC7L2, LYN, LYZL1, LYZL2, MACF1, MACROD1,
MACROD2, MAEA, MAFA, MAGT1, MAN1A2, MAP1A, MAP2, MAP2K2, MAP2K6, MAP3K11, MAP3K7, MAPK10, MAST4, MBIP, MBNL2, MCC, MCF2L, MCTP1, MECOM, MED13L, MEF2A, MEIS2, METTL2A, METTL2B, MGARP,
MIA2, MID1, MN1, MRO, MRPL35, MRTFB, MSL3, MSX1, MSX2, MTMR11, MTUS1, MUC21, MUSTN1, MVP, MXRA8, MYLIP, MYO18A, MYO1D, MYT1, NAALAD2, NCALD, NCAPD2, NCKAP1, NCKAP5, NDST4,
NEDD4L, NEDD9, NES, NEUROG3, NFAM1, NFASC, NFATC1, NFKBIZ, NHLH2, NHSL1, NID1, NIPA2, NKD1, NKX6-1, NKX6-2, NLGN3, NLK, NMBR, NMI, NMNAT2, NOG, NOMO1, NOMO2, NOMO3, NOTUM,
NPY4R, NPY4R2, NR1D1, NR2F1, NR2F2, NR4A1, NRG3, NRXN3, NT5C2, NTM, NTRK3, NUDT12, NUP93, NXPH2, NYX, ODAPH, ODF1, ODF4, OIP5, OPCML, OR4K2, OR4N2, OR4N4, OR4N4C, OTOF,
OTX2, OXR1, P2RX6, P2RX7, PABPC1, PABPC3, PALLD, PALM2AKAP2, PAPPA, PARD3, PARD6B, PASD1, PAX1, PAX2, PAX3, PAX7, PCCA, PCDH1, PCDH10, PCDH11X, PCDH11Y, PCDH9, PCDHGB7, PCOLCE, PCTP,
PDCD6IP, PDCL, PDE4A, PDE4D, PDGFRB, PDHB, PEAR1, PEBP1, PERM1, PFDN1, PGF, PGRMC1, PHC2, PHF14, PHF6, PI4KB, PIAS1, PIEZO2, PIK3C2A, PIM1, PIPOX, PITPNA, PKDCC, PKIB, PKNOX2,
PLA2G2A, PLAT, PLCD4, PLCH1, PLCXD3, PLD1, PLEKHA4, PLK2, PLP1, PLS3, PLTP, PNP, POGLUT3, POLD1, POLR2A, POU2F1, POU3F3, POU6F2, PPARD, PPM1B, PPM1L, PPME1, PPP1R12C, PPP1R18, PPP1R36,
PRC1, PRDM12, PRELP, PREX1, PRICKLE1, PRICKLE2, PRKAG2, PRKAR1B, PRKAR2A, PRKCA, PRKCZ, PRKG1, PRPF38B, PRRG1, PRRT1, PRRT2, PRRX2, PRTG, PSAT1, PSD3, PSMB10, PSRC1, PTBP1, PTCHD1, PTH1R,
PTH2, PTK2, PTMS, PTPN14, PTPRM, PWWP3B, PXDC1, PXDN, QRFPR, RAB11FIP4, RAB12, RAB23, RAB4A, RABGAP1L, RACGAP1, RALGPS2, RANBP17, RASAL2, RASSF9, RBFOX1, RBM15, RBMS3, RCAN1, RCOR3, RDX,
REEP3, REEP4, RERE, RETREG1, REV3L, RFLNA, RFPL1, RFPL2, RFPL3, RFPL4A, RFPL4AL1, RFTN2, RGMA, RGS12, RGS3, RGS5, RHOJ, RIOK2, RIOK3, RLIM, RMP64, RNASE1, RNASEH1, RNASEL, RND1,
RNF130, RNF43, ROPN1L, RP1, RPH3A, RPH3AL, RPL11, RPS6KA2, RPUSD4, RRAGC, RSPH10B, RSPH10B2, RTN2, RTN4RL1, RUFY3, RUFY4, RUMY1, RUMY2, RUMY3, RUMY4, RUNX2, RUNX3, S100A16, S100A4, SAFB,
SARAF, SASH1, SCARA5, SCART1, SCHIP1, SCML2, SCML4, SCRG1, SDHAF2, SDR16C5, SDSL, SEC14L1, SEC16B, SEC61A1, SELENOP, SEMA3B, SEMA3C, SEMA3E, SEMA7A, SENP6, SEPTIN9, SERINC1, SERPINE1, SERPINF1, SERPING1,
SERTAD2, SETD4, SFMBT2, SH2D1A, SH3BGR, SH3BP4, SH3KBP1, SHB, SHC4, SIPA1L2, SIPA1L3, SIX2, SIX3, SKIDA1, SKIL, SKOR1, SLC12A9, SLC15A5, SLC16A4, SLC25A43, SLC2A12, SLC2A14, SLC2A3, SLC36A4, SLC38A4,
SLC46A3, SLC68A1, SLC6A4, SLC7A11, SLC7A4, SLC9A1, SLIT1, SLITRK5, SLITRK6, SMAD7, SMARCC1, SMIM19, SMPX, SMTNL2, SMURF2, SNAI1, SNAI2, SNX15, SNX24, SORBS2, SORCS1, SOWAHC, SOWAHD, SOX10, SOX11,
SOX18, SOX2, SOX5, SP3, SP6, SPACA1, SPARC, SPATA31A1, SPATA31A3, SPATA31A5, SPATA31A6, SPATA31A7, SPATA31C1, SPATA31C2, SPATA31E1, SPATS1, SPECC1L, SPESP1, SPICE1, SPIN4, SPRED2, SPRING1, SPRY4, SPTLC3, SRGAP3,
SRPK2, SRRM4, SSBP3, SSTR1, SSU72, ST3GAL4, ST6GALNAC5, ST6GALNAC6, STARD8, STAT6, STC2, STING1, STK17B, STK38L, STMN2, STOM, STON2, STOX2, STRA6, STX16, STX18, STX8, STXBP6, SULT1A1, SULT1A2,
SULT1A3, SULT1A4, SULT1C3, SULT1C4, SUPT4H1, SVEP1, SVIL, SVIP, SWAP70, SYNE2, SYNGAP1, SYNPO, TACC2, TAF1B, TANC1, TBC1D22A, TBL1X, TBL1Y, TBX2, TBX3, TCEAL9, TCERG1L, TCF12, TDRP, TEDC1,
TEK, TENT5B, TEX44, TFAP2A, TFAP2B, TFAP2C, TFPI, TGS1, THUMPD2, TIAM2, TINCR, TKFC, TLR3, TLR4, TLX1, TMC2, TMEM100, TMEM119, TMEM131L, TMEM132C, TMEM150C, TMEM17, TMEM174, TMEM175, TMEM177,
TMEM248, TMEM45B, TMEM64, TMEM68, TMEM87A, TMEM91, TMEM98, TMPRSS11B, TNFAIP6, TNFRSF11B, TNFRSF19, TNFRSF1B, TNK1, TNK2, TNNT1, TNR, TNRC18, TNS3, TOMT, TOR4A, TP53I11, TPTE, TPTE2, TRA2A, TRABD2B,
TRAK1, TRAM2, TRANK1, TRIL, TRIM29, TRIM34, TRIM71, TRIO, TRIP13, TRPV3, TSC22D2, TSPAN9, TTC1, TTC17, TTC29, TTYH2, TUBB2A, TUBG2, TXNIP, UBA5, UBASH3B, UBE2E1, UBE2E3, UBIAD1, UBR3,
UCP2, UNC5CL, UNC5D, UNCX, UNG, UPF2, UPRT, UQCRH, UQCRHL, USP11, USP28, USP3, USP32, USP33, USP45, USP54, USP6, UTRN, UVRAG, VAMP7, VANGL2, VAX2, VCL, VCPIP1, VPS35,
VPS37B, VPS53, WAPL, WBP1L, WDFY3, WDR26, WDR45B, WDR76, WFDC1, WFIKKN1, WHRN, WNT3, WNT8A, WTIP, XKR4, XYLT1, ZAR1, ZBED5, ZBTB16, ZBTB20, ZC3H15, ZCCHC12, ZCCHC14, ZCCHC18, ZDBF2,
ZDHHC11, ZDHHC11B, ZDHHC3, ZFHX2, ZIC3, ZNF106, ZNF292, ZNF354B, ZNF385A, ZNF423, ZNF436, ZNF454, ZNF507, ZNF585A, ZNF585B, ZNF607, ZNF648, ZNF670, ZNF709, ZNF878, ZNF880, ZNG1A, ZNG1B, ZNG1C, ZNG1E,
ZNG1F, ZNRF3, ZSWIM2

Study: PMC4387713
